# response to nitrosative stress

Organism: Rattus norvegicus
Source: Gene Ontology annotations
Aspect: biological process
Evidence codes: IEA electronic annotation; IMP mutant phenotype; ISO sequence orthology

Any process that results in a change in state or activity of a cell or an organism (in terms of movement, secretion, enzyme production, gene expression, etc.) as a result of a nitrosative stress stimulus. Nitrosative stress is a state often resulting from exposure to high levels of nitric oxide (NO) or the highly reactive oxidant peroxynitrite, which is produced following interaction of NO with superoxide anions.

Genes annotated directly (4):
- Adh5 (alcohol dehydrogenase 5 (class III), chi polypeptide): acts upstream of or within, ISO
- Dusp6 (dual specificity phosphatase 6): involved in, IEA; ISO
- Gclc (glutamate-cysteine ligase, catalytic subunit): involved in, IMP PMID:16183645
- Gclm (glutamate cysteine ligase, modifier subunit): involved in, IMP PMID:16183645

Further genes annotated to more specific terms (4):
- Stox1 (storkhead box 1)
- Atm (ATM serine/threonine kinase)
- Ddit3 (DNA-damage inducible transcript 3)
- Atg5 (autophagy related 5)

Identifier: GO:0051409
Parent terms: is a response to stress
Child terms with annotated genes: cellular response to nitrosative stress (4)
